Organism: Arabidopsis thaliana
Source: Gene Ontology annotations
Aspect: cellular component
Evidence codes: IDA direct assay; ISS sequence or structural similarity

Genes annotated directly (2):
- AT4G32250 (Protein kinase superfamily protein): part of, IDA PMID:28283569
- TOC75-III (translocon at the outer envelope membrane of chloroplasts 75-III): part of, ISS PMID:10646606

GO term: Toc complex
Protein translocon complex at the chloroplast outer membrane.
Identifier: GO:0010006
Parent terms: is a membrane protein complex; part of chloroplast outer membrane
